# Cerebellar ataxia, Cayman type

Organism: Homo sapiens
Source: Orphanet rare diseases and associated genes

A rare, autosomal recessive, congenital, cerebellar ataxia disorder characterized by hypotonia from birth, marked psychomotor delay and prominent cerebellar dysfunction (manifesting with nystagmus, intention tremor, dysarthria, ataxic gait and truncal ataxia), described in an isolated population of the Grand Cayman Island. Cerebellar hypoplasia, observed on CT scan, may be associated.

Associated genes (1):
- ATCAY (ATCAY kinesin light chain interacting caytaxin): disease-causing germline mutation(s), PMID:20301317 PMID:14556008

Identifier: ORPHA:94122
Parent terms: is a Autosomal recessive congenital cerebellar ataxia; is a Rare syndromic intellectual disability without multiple congenital anomalies/dysmorphic syndrome
